Organism: Homo sapiens
Source: Harmonizome dataset HMDB Metabolites of Enzymes
Set type: metabolite
Association: protein-metabolite associations by manual literature curation
Measurement: association by literature curation

Genes (34):
APOA1 APOA4 APOA5 APOB APOC3 APOE CD36 CEL CES1 CETP CPT1A CPT1B CPT2 DGAT1 DGAT2 LIPA LIPC LIPE LIPF LIPG LPL MGLL MOGAT1 MOGAT2 MOGAT3
MTTP P4HB PLB1 PNLIP PNLIPRP1 PNLIPRP2 PNPLA3 PNPLA4 SLC27A1

Set: TG(18:3(6Z,9Z,12Z)/24:0/20:3n6)
Link: http://www.hmdb.ca/metabolites/HMDB52931
